Set: TG(20:4(8Z,11Z,14Z,17Z)/20:4(8Z,11Z,14Z,17Z)/20:5(5Z,8Z,11Z,14Z,17Z))
Species: Homo sapiens
Database: Harmonizome dataset HMDB Metabolites of Enzymes
Link: http://www.hmdb.ca/metabolites/HMDB55662
Set type: metabolite
Association: protein-metabolite associations by manual literature curation
Measurement: association by literature curation

Genes (34):
- PNPLA4 (patatin like domain 4, phospholipase and triacylglycerol lipase)
- CPT2 (carnitine palmitoyltransferase 2)
- DGAT1 (diacylglycerol O-acyltransferase 1)
- APOB (apolipoprotein B)
- CETP (cholesteryl ester transfer protein)
- LPL (lipoprotein lipase)
- CPT1B (carnitine palmitoyltransferase 1B)
- DGAT2 (diacylglycerol O-acyltransferase 2)
- MTTP (microsomal triglyceride transfer protein)
- APOA5 (apolipoprotein A5)
- CEL (carboxyl ester lipase)
- LIPC (lipase C, hepatic type)
- SLC27A1 (solute carrier family 27 member 1)
- PNLIPRP1 (pancreatic lipase related protein 1)
- CES1 (carboxylesterase 1)
- LIPF (lipase F, gastric type)
- LIPG (lipase G, endothelial type)
- APOA1 (apolipoprotein A1)
- PNPLA3 (patatin like domain 3, 1-acylglycerol-3-phosphate O-acyltransferase)
- LIPA (lipase A, lysosomal acid type)
- APOC3 (apolipoprotein C3)
- MGLL (monoglyceride lipase)
- PNLIP (pancreatic lipase)
- MOGAT3 (monoacylglycerol O-acyltransferase 3)
- APOE (apolipoprotein E)
- MOGAT1 (monoacylglycerol O-acyltransferase 1)
- CPT1A (carnitine palmitoyltransferase 1A)
- P4HB (prolyl 4-hydroxylase subunit beta)
- MOGAT2 (monoacylglycerol O-acyltransferase 2)
- APOA4 (apolipoprotein A4)
- CD36 (CD36 molecule (CD36 blood group))
- PNLIPRP2 (pancreatic lipase related protein 2 (gene/pseudogene))
- LIPE (lipase E, hormone sensitive type)
- PLB1 (phospholipase B1)
